Organism: Bos taurus
Source: Gene Ontology annotations
Aspect: molecular function
Evidence codes: IBA biological aspect of ancestor; IEA electronic annotation

Genes annotated directly (2):
- PIK3R1 (phosphoinositide-3-kinase regulatory subunit 1): enables, IEA
- GSKIP (GSK3B interacting protein): enables, IBA

Further genes annotated to more specific terms (202):
A0A3Q1M2F6, ABI1, ABL1, AFAP1L2, AJUBA, AKT1S1, ALK, ALKAL1, ALKAL2, ALS2, ANGPT4, ANKRD54, AREG, ATAD3A, ATG13, ATG14, AXIN1, BTC, CAB39, CALM2, CAMK2N1, CAMK2N2, CASP3, CCDC88A, CCL5,
CCNA1, CCNA2, CCNB1, CCNB2, CCNB3, CCNC, CCND1, CCND2, CCND3, CCNE1, CCNE2, CCNF, CCNG1, CCNG2, CCNH, CCNI2, CCNJ, CCNK, CCNL1, CCNL2, CCNO, CCNP, CCNQ, CCNT1, CCNT2,
CCNYL1, CD40LG, CDC37, CDK5R1, CDK5R2, CDKN1A, CDKN1B, CDKN1C, CDKN2A, CDKN2B, CDKN2C, CDKN2D, CEP43, CIB1, CIMAP3, CKS1B, CKS2, CNOT12, CNPPD1, CSNK2B, DAXX, DAZAP2, DBF4, DBF4B, DELE1,
DEPTOR, DGKQ, DNAJC3, DUS2, EEF1A1, EGFR, EPO, ERCC6, EREG, ETAA1, FAM20A, G3N118, GHRL, GPRC5A, GPRC5B, GPRC5C, GREM1, GRM5, HBEGF, HEXIM1, HEXIM2, HSPA5, HSPB1, HTR2A, HYAL2,
IBTK, IGF2, INKA1, INKA2, IQGAP1, IRS2, ITPRIP, ITSN1, KAT2B, LOC132345077, LOC617486, LRP6, MACROH2A1, MAP3K12, MAP3K13, MAP3K20, MAPRE3, MBIP, MLST8, MNAT1, MOB1A, MOB1B, MOB3A, MOB3B, MOB3C,
MT3, NBN, NCKAP1L, NEK9, NOLC1, NPM1, PAK1IP1, PAK2, PARP16, PARP8, PIK3CA, PIK3IP1, PIK3R2, PIK3R3, PIK3R5, PIK3R6, PKIA, PKIB, PKIG, PPEF2, PPP2R5A, PREX1, PREX2, PRKAG1, PRKAG2,
PRKAG3, PRKAR1A, PRKAR1B, PRKAR2A, PRKAR2B, PRKCD, PRKD1, PRKRIP1, PRR5L, PTPRB, PTPRC, QARS1, RAB13, RACK1, RAD50, RANBP2, RASIP1, RGCC, RHEB, RHEBL1, RHOH, RICTOR, RPLP1, RPTOR, S100B,
SAMD15, SAV1, SH3BP5, SLC27A1, SMCR8, SOCS1, SPDYA, SPRED1, SPRED2, SPRED3, SPRY1, SPRY2, SPRY4, STK11, STRADA, STRADB, TAB1, TCL1A, TCL1B, TGFB1, TOM1L1, TPX2, TRIB3, WDR81, WDR91,
WNK1, YWHAB

GO term: kinase regulator activity
Modulates the activity of a kinase, an enzyme which catalyzes of the transfer of a phosphate group, usually from ATP, to a substrate molecule.
Identifier: GO:0019207
Parent terms: is a enzyme regulator activity
Child terms with annotated genes: kinase activator activity (97); kinase inhibitor activity (69); protein kinase regulator activity (185); phosphatidylinositol 3-kinase regulator activity (7); 1-phosphatidylinositol-3-kinase regulator activity (5)
